# positive regulation of translational initiation in response to stress

Organism: Mus musculus
Source: Gene Ontology annotations
Aspect: biological process
Evidence codes: ISO sequence orthology

Any process that activates or increases the frequency, rate or extent of translation initiation as a result of a stimulus indicating the organism is under stress.

Genes annotated directly (1):
- Ppp1r15a (protein phosphatase 1, regulatory subunit 15A): involved in, ISO

Further genes annotated to more specific terms (2):
Dnajc3, Eif2ak4

Identifier: GO:0032058
Synonyms: up regulation of translation initiation in response to stress; up-regulation of translation initiation in response to stress; upregulation of translation initiation in response to stress
Parent terms: is a positive regulation of translational initiation; part of response to stress
Child terms with annotated genes: positive regulation of translation initiation in response to endoplasmic reticulum stress (1); positive regulation of translational initiation in response to starvation (1)
